nephronophthisis 18
Homo sapiens, GenCC gene-disease validity submissions

Identifier: MONDO:0014374

Genes (1):
- CEP83 (centrosomal protein 83): moderate (autosomal recessive, Ambry Genetics); strong (autosomal recessive, Genomics England PanelApp); strong (autosomal recessive, Labcorp Genetics (formerly Invitae)) PMID:23530209 PMID:24882706; definitive (autosomal recessive, G2P) PMID:24882706
